maintenance of lens transparency
Rattus norvegicus, Gene Ontology annotations

A homeostatic process in which the lens is maintained in a highly refractive, transparent state to allow for optimal focusing of light on the retina.

Identifier: GO:0036438
Synonyms: maintenance of ocular lens transparency; preservation of lens transparency
Parent terms: is a tissue homeostasis
Aspect: biological process
Evidence codes: IEA electronic annotation; IMP mutant phenotype; ISO sequence orthology; ISS sequence or structural similarity

Genes annotated directly (5):
- Aldh1a1 (aldehyde dehydrogenase 1 family, member A1): involved in, IMP PMID:15623782
- Mip (major intrinsic protein of lens fiber): involved in, ISS; IEA; ISO
- Muc5ac (mucin 5AC, oligomeric mucus/gel-forming): acts upstream of or within, ISO
- Stk39 (serine threonine kinase 39): involved in, IEA; ISO
- Vps13b (vacuolar protein sorting 13 homolog B): involved in, IEA; ISO

Genes annotated directly: involved in, ISO (4):
- Gcnt2 (glucosaminyl (N-acetyl) transferase 2)
- Apbb2 (amyloid beta precursor protein binding family B member 2)
- Chmp4b (charged multivesicular body protein 4B)
- Foxc1 (forkhead box C1)
